# XRCC6

Organism: Homo sapiens
Source: miEAA, NPInter mature

microRNAs (12):
- hsa-miR-181b-3p
- hsa-miR-299-3p
- hsa-miR-941
- hsa-miR-193b-3p
- hsa-miR-766-3p
- hsa-miR-221-3p
- hsa-miR-324-3p
- hsa-miR-100-5p
- hsa-miR-326
- hsa-miR-877-3p
- hsa-miR-505-3p
- hsa-miR-615-3p
